Organism: Homo sapiens
Source: Harmonizome dataset GO Biological Process Annotations 2025
Set type: biological process
Association: gene-biological process associations from curated gene annotations
Measurement: association by literature curation

Genes (480):
ABI3, ACE, ACTG1, ACTN4, ACVR1, ACVRL1, ADAM10, ADAM15, ADAM17, ADAM9, ADARB1, ADGRG3, ADIPOQ, ADORA3, ADRA2A, AFDN, AIF1, AKT1, AKT2, ALOX15B, AMOT, AMOTL1, AMOTL2, ANGPTL3, ANKRD44,
ANXA1, APPL1, APPL2, ARHGAP4, ARHGEF39, ARID2, ARID4A, ARID4B, ARPIN-AP3S2, ATM, BCAR1, BEX4, BMP10, BMP2, BMPER, BRMS1L, BST2, CAMK2A, CAMK2B, CAMSAP3, CARMIL1, CARMIL2, CASP8, CASS4, CAV1,
CBLL1, CCAR1, CCL1, CCL11, CCL13, CCL14, CCL15, CCL16, CCL18, CCL19, CCL2, CCL21, CCL22, CCL23, CCL24, CCL25, CCL26, CCL3, CCL3L1, CCL4, CCL4L1, CCL5, CCL7, CCL8, CCR1,
CD151, CD74, CDC42, CDH11, CDH13, CDH5, CEACAM1, CEACAM6, CEMIP, CEP43, CHGA, CHRD, CIB1, CITED2, CLDN1, CLDN19, CLDN3, CLDN4, CLDN5, CLEC7A, CLIC4, CLN3, CLSTN1, COL1A1, CORO1C,
CORT, CPNE3, CREB3L4, CRIPTO3, CSF1, CSF1R, CTNNA2, CTSH, CUL5, CX3CL1, CXCL12, CXCL16, CXCR4, CYP1B1, CYRIB, DAAM2, DAB2, DACH1, DAG1, DDRGK1, DLC1, DLG5, DNAI3, DOCK10, DPEP1,
DPYSL3, DRD1, DRD2, DSG3, DUSP10, DUSP22, DUSP3, EDN1, EGF, EGFR, ELP3, ELP5, ELP6, EMILIN1, EMILIN2, EMP2, ENG, ENPP2, EPHA1, EPHA2, EPHA4, EPHB2, EPPK1, ERBB4, EZH2,
F2R, F2RL1, F3, F7, FAM107A, FAM110A, FAM110C, FAM89B, FBN2, FER, FERMT2, FERMT3, FGF1, FGF10, FGF13, FGF16, FGF17, FGF18, FGF19, FGF20, FGF21, FGF22, FGF23, FGF3, FGF4,
FGF5, FGF6, FGF7, FGF8, FGF9, FGR, FIGNL2, FLNA, FLT1, FLT4, FOXO3, FRMD5, FSHB, FUT3, FUZ, FYCO1, FZD4, FZR1, GCNT2, GLI1, GLUL, GNA12, GPER1, GPNMB, GRB7,
GRN, GSK3B, GTPBP4, HACE1, HAS2, HBEGF, HDAC1, HDAC2, HRAS, HSPA5, HSPA8, IFITM1, IGF1, IGF1R, IGFBP5, IGSF10, IGSF8, IL1B, IL4, ING1, ING3, INS, INSR, ITGA6, ITGAX,
ITGB1, JAG1, KANK1, KDR, KIF14, KIF26A, KIF2A, KIT, KRT16, KRT5, LAMB1, LAMC2, LDB2, LDLRAD4, LEF1, LGR6, LIMCH1, LMNA, LMO4, LRRC15, MACF1, MAGI2, MAP4K4, MAPK15, MAZ,
MCTP1, MDK, MEAK7, MGAT5, MIA3, MIEN1, MINK1, MITF, MMP14, MMP7, MMRN2, MOGAT3, MYADM, MYLK, MYO1E, MYOC, NAV3, NEDD9, NEXN, NF1, NF2, NGFR, NKD1, NKX2-1, NOG,
NOTCH1, NTF3, NTNG2, NTRK3, NUMB, OGT, PARD6B, PDCD10, PDGFA, PDGFB, PDGFC, PDGFD, PDGFRA, PDGFRB, PDPN, PECAM1, PHACTR1, PIK3R3, PINK1, PIP5KL1, PKN1, PLAU, PLEKHG3, PLET1, PLXNA1,
PLXNA2, PLXNA3, PLXNA4, PLXNB1, PLXNB2, PLXNB3, PLXNC1, PLXND1, PODN, PODXL, PPM1F, PPP2R3A, PPP3CA, PRKCA, PRKX, PROC, PRR5L, PTEN, PTK2, PTK2B, PTN, PTP4A1, PTPRJ, PTPRK, PTPRT,
PTPRU, RACK1, RAP2A, RAP2B, RAP2C, RBBP4, RBBP7, RCC2, RDX, RECK, RELN, RET, RFFL, RHOA, RHOB, RHOC, RHOD, RHOJ, RICTOR, RIGI, RIPOR1, RNASE1, RNF20, RNF41, RNF7,
ROBO1, ROBO4, ROCK1, ROCK2, RORA, RTN4, S100A9, SACK1H, SAP130, SAP30, SAP30L, SASH1, SCAI, SDCBP, SEMA3A, SEMA3B, SEMA3C, SEMA3D, SEMA3E, SEMA3F, SEMA3G, SEMA4A, SEMA4B, SEMA4C, SEMA4D,
SEMA4F, SEMA4G, SEMA5A, SEMA5B, SEMA6B, SEMA6C, SEMA6D, SEMA7A, SERPINB1, SERPINB3, SERPINE1, SERPINE2, SFRP1, SFRP2, SGK1, SGK3, SH3RF2, SHH, SIN3A, SIN3B, SINHCAF, SLIT2, SLK, SLURP1, SMAD7,
SMIM22, SMOX, SNAI1, SNAI2, SOCS4, SOD2, SORL1, SOS1, SPAG9, SPATA13, SPHK1, SPRY2, SRC, SRCIN1, SRGAP1, SRGAP2, SRGAP2B, SRGAP2C, SST, STAT3, STC1, STK24, STK26, STX4, SUDS3,
SULF1, SUN2, SYNE2, SYNPO2, TBCCD1, TBX5, TCAF1, TCAF2, TET1, TGFB1, TGFBR1, TGFBR3, THBS1, THY1, TIAM1, TJP1, TMEFF2, TMEM196, TMIGD1, TMIGD3, TMSB10, TMSB15B, TMSB15C, TMSB4X, TMSB4Y,
TNN, TNNC1, TNR, TNXB, TP53INP1, TPM1, TRADD, TRIM32, TRIP6, TTBK2, TWIST1, TWIST2, UBE2I, ULK4, USP17L2, VCL, VEGFA, VIL1, VRK1, VSIR, WASHC1, WNT5B, XBP1, XCL1, XCL2,
YTHDF3, ZMYND8, ZNF268, ZNF304, ZNF703

Gene list: regulation of cell migration
Any process that modulates the frequency, rate or extent of cell migration. (Gene Ontology, GO_0030334)
Link: http://amigo.geneontology.org/amigo/term/GO:0030334
